Organism: Mus musculus
Source: DIANA-TarBase v9

Targets supported by HITS-CLIP (20):
Mtor, Ckap4, Arhgdia, Rhbdf2, Ubr4, Ddr1, Pdik1l, Atp6v0d1, Srpk1, Rsl1d1, Pdhb, Spen, Atp11a, Adcy7, Ap3d1, Dusp4, Psmd1, Cox14, Igf1r, Cul3

microRNA: mmu-miR-7217-3p
